Organism: Macaca mulatta
Source: Gene Ontology annotations
Aspect: biological process
Evidence codes: IBA biological aspect of ancestor; IEA electronic annotation; ISS sequence or structural similarity

Genes annotated directly (5):
- APLNR (apelin receptor): involved in, IEA; ISS
- NPSR1 (neuropeptide S receptor 1): involved in, IBA; IEA; ISS
- THY1 (Thy-1 cell surface antigen): involved in, ISS
- CXCL10 (C-X-C motif chemokine ligand 10): involved in, IEA; ISS
- GPER1 (G protein-coupled estrogen receptor 1): involved in, IEA; ISS

Genes annotated directly: involved in, IEA (16):
CXCL11, CX3CL1, SNCA, PLCG1, CASQ1, TRPC1, F2, SRI, DRD1, PDPK1, F2RL3, F2R, CEMIP, CAPN3, CD19, LACRT

GO term: positive regulation of release of sequestered calcium ion into cytosol
Any process that activates or increases the frequency, rate or extent of the release into the cytosolic compartment of calcium ions sequestered in the endoplasmic reticulum or mitochondria.
Identifier: GO:0051281
Synonyms: positive regulation of cytosolic release of sequestered calcium ion (Ca2+); positive regulation of cytosolic release of stored calcium ion (Ca2+); positive regulation of release of stored calcium ion (Ca2+) into cytosol; up regulation of release of sequestered calcium ion into cytosol; up-regulation of release of sequestered calcium ion into cytosol; upregulation of release of sequestered calcium ion into cytosol
Parent terms: is a regulation of release of sequestered calcium ion into cytosol; is a positive regulation of calcium ion transmembrane transport
Regulates: positively regulates release of sequestered calcium ion into cytosol
